Organism: Mus musculus
Source: Enrichr library Allen Brain Atlas
Set type: genes expressed above or below the brain average in a brain structure
Resource: http://www.brain-map.org/

Up-regulated or higher (301):
Grxcr1, Sp1, Zfp14, Cel, Ache, Syt9, Chrm2, Insc, Chst3, Rtp1, Lrrtm1, Gbp6, ZNF502, Fen1, Il33, Apoc4, Tcf7l2, Actl9, Rgs16, Specc1, Dpy19l2, Glp1r, Tbc1d22a, Llgl1, Spata3,
Susd5, Mobp, Spats1, Tubd1, Tmem45b, Pias2, Bud23, Tnks, Opalin, Gng3, Vamp1, Adarb1, Rasl11a, Nr1d2, Cib1, Grin2d, LOC730159, Snx29, Gabra1, Tnnt1, Prkcd, Calcr, Myom1, Cdh7, Btbd16,
Bpifb3, Lrrcc1, Grid2ip, Poc1b, Dipk1c, Cachd1, Epha8, Hsd17b6, Pitx2, Smarcd2, C8g, Plekhg1, Apoa1, Rcan2, Eml2, Hes3, Amtn, Clec14a, Tmem163, Gpt2, Hmx3, OR1I1, Dop1a, ZNF358, Rfx6,
Hlf, Tm4sf20, Phex, Rnd1, Rims3, Agxt2, Mettl15, Elavl2, Rnf220, Lipi, Ppie, Slco4c1, Kcna2, Adamts13, Slc29a1, Cdh19, Lbh, Map4k2, Reep2, Ctps1, Nat8l, Zdhhc22, Minpp1, Caprin2, Kirrel1,
Alg9, Htr2c, B3gat3, Map3k14, Pstpip1, Foxh1, Ptpn11, Osbpl9, Limk1, Chfr, Tshb, Col15a1, Plcb4, Cdh24, Aldoc, Batf3, St3gal6, Gpr33, Ddx4, Tmem239, Ccbe1, Prc1, Rnaseh2b, Cit, Trip13,
Ybey, Wscd1, Zfp580, Tsga13, Irag1, Ctif, Or2b11, Klf7, Thoc1, Or51d1, Or52i2, KRTAP13-2, Chsy1, Slitrk6, Dusp12, Stx5a, Cavin4, TAS2R10, Fam89a, Slc46a3, Sema3f, Grin3a, Tiparp, Larp7, Nudt13,
Or4k5, Fzd5, Epha2, Ramp3, Nr2e3, Gabra4, Nell1, Prss57, Stag3, Cbln1, Csrp1, Spock3, Shroom4, Shisal1, Aldh1l1, Tcf7l1, Ikzf4, Duox1, C1ql2, Ntng1, Col16a1, Spink1, Slc6a11, Slc17a6, Sertad3,
Ltbp3, Hjurp, Cbln2, Lbr, Flt3, Nova1, Chrna4, Cnksr3, Tanc1, Esrrb, Rcn2, Otop3, Rpl24, Unc45b, Odad2, Samd5, Gfra4, Epha1, Tlr3, Arl9, SLC22A25, Pou4f3, Tdp2, Tdp1, Rbms3,
Atp8b3, Txk, Vwa5b2, Dmrt1, Rgs6, Il10, Smad7, Pth2r, Lypd6b, Pld5, Tnc, Lhfpl2, Bcl7a, Arl5b, Mical2, Abcg8, Tmem212, Th, Clmn, Rgs8, Disp3, Axin2, Ptov1, C16ORF96, Necap2,
Ttn, ZNF726, Trpm1, Ptgds, Gabrb2, Sema6a, Cnot10, Slfnl1, Olfm4, Abcc8, Hsf2bp, Chrm5, Cldnd2, Ang, Nrip2, Glra3, Cdca3, Il4i1, Stxbp6, Rccd1, Ahr, Sema5b, Irx2, Gpr141, Gnrhr,
Gip, Ttpa, Mex3c, Rwdd4a, Krt71, Septin10, Clcf1, Bace2, Or52b4, Zmat4, Erp27, Fzd1, Shd, Med12l, Prdm6, Trpa1, Zbtb6, Ptger3, Cdhr4, Tspan2, Supv3l1, Grp, Cdc25c, Nxph1, Npas1,
Rnase9, Mboat1, Cd83, Bend6, Cbln4, Crebzf, Cubn, Cacna1g, Micall2, Nefh, Pdp1, Atp2c1, Ccdc110, Ribc1, Rwdd3, Gpr151, Pdcd1lg2, Sftpd, H2aj, Adra2b, Zfp423, Snapc2, Kntc1, Adgrf5, Prap1,
Irf6

Down-regulated or lower (300):
Abhd2 Accs Acer1 Actn4 Adam19 Adamts12 Adamts6 Adat2 Adgrg3 ADH1C Adh7 Adra2a Agr3 Akr1d1 Alg10 Alpk2 Alppl2 Ankar Ano9 Ap1ar Apoc2 Armc2 Aste1 Atf1 Atf6
Atp1b4 B3gnt7 Bbox1 Bcorl1 Bcr Birc5 Boc Btk C15ORF57 C16ORF86 C1galt1 C1ORF85 C2ORF50 C9ORF131 Calhm6 Camk1g Capza3 Casp8 Catsper3 Ccdc38 Ccdc8 Ccdc83 Ccl2 Cd274 Cd72
Cdc42bpg Ceacam20 Cela2a Cenpn Cep152 Cep68 Cetn3 Cfap68 Chmp2b Cimap1c Clybl Ccr4 Copb2 Cpa5 Cpne2 Creb1 Creb3l3 Crhr2 Cripto Crtap CST9L Ctdspl Cyb5rl Cyp24a1 Daxx
Ddah2 Dedd2 Dennd1a Dennd3 Derl3 Dhrs7 Dhx29 Dhx40 Dlx2 Dlx4 Dnaja4 Dnase1l1 Dpp3 Eif4ebp3 Elf3 Entpd2 Ephx1 Eppin Ern1 Esr2 F7 Fank1 Fezf1 Fosl1 Fosl2
Fut1 Fxyd1 Gab2 Gadd45b Gcnt1 Glb1l3 Gmip Gns Gpr45 Gpr6 Gtf2h2 Gucy2d H13 H1f3 Hacl1 Hipk3 HIST1H2BI Hivep3 Hmgcl Hoxa4 Hpcal1 Hsd3b2 Hspa14 Ift140 Ift74
Igf1 Igsf5 Impg2 Irgc Kbtbd12 Kctd6 KIAA0101 Kif12 Klf11 Kpna7 Krt84 Krtcap2 Laptm4b Larp1 Lclat1 Lcor Lgals12 Limd1 Liph Lrit2 Lrp10 Lrrc58 Lrrc63 Lrrc8a Lsm3
Lvrn Mapk12 Mbnl3 Mcrs1 Mgam Mgat4b Mgmt Mpeg1 Mrgpre Mrps23 Msh4 Msln Myo1e Nab2 Niban1 Nmur2 Noxo1 Nras Nuak1 Nudt16 Nuf2 Oas2 Odf2l OR5J2 Otulinl
Padi1 Pak2 Pak6 Palmd Pag1 Parp14 Pcdh8 Pcdhb14 Pcdhga1 Pcsk9 Peli1 Pex5 Pfdn1 Pibf1 PIH1D3 Pip5k1b Pla2g2c Plpp7 Plscr4 Rbp7 Ppfia2 Prlhr Ptgr1 Ptgs2 Ptpn1
Ptprg Qrich1 Rab4b Rabgap1l Ralgps2 Rfc3 Rnf139 Rnf186 Rnf40 Ror1 Rpap1 Rpp21 Rps13 Rsbn1l Rsph14 Rtl5 Scel Sdcbp2 Sdf2l1 Seh1l Sfrp1 Sgca Sgsh Shpk Siglecl1
Slamf7 Slc24a4 Slc25a31 Slc35d1 Slc38a7 Slc44a3 Slc68a1 Lat2 Smad5 Smad6 Smpdl3a Snta1 Sp110 Spaca4 Spag16 Spata13 Spry1 Srbd1 Ssbp3 Stat4 Stk40 Stx11 Supt7l Surf4 Susd3
Sync Tac2 Tap1 TAS2R40 TAS2R7 Tbl1x Tbpl1 Tbx3 Tcea3 Tcta Tctn2 Tekt1 Tex22 Tex261 Thop1 Tigd4 Tlr8 Tlx2 Tm2d2 Tm6sf1 Tmem117 Tmem168 Tmem231 Tmem42 Tmem69
Tmem9b Tmtc1 Tnip3 Tnn Tor1a Tpm3 Trarg1 Trim24 Trim27 Trmt9b Trp53inp1 Txn1 Uso1 Xirp1 Xpr1 Xrn1 Yap1 Ybx1 Zbtb7c Zc3h12c Zfand5 Zfc3h1 Zfp3 Zfp346 Zfp518a

Set: mantle zone of PcPV
